# polarity specification of anterior/posterior axis (GO:0009949)

Organism: Gallus gallus
Source: miEAA, GO Annotations indirect mature

microRNAs (1):
- gga-miR-1a-3p
